# Ncor2 (nuclear receptor co-repressor 2) (part 2 of 5)

Organism: Mus musculus
Source: TFLink, small- and large-scale evidence

Targets, continued:
Cryzl1, Cryzl2, Cs, Csad, Csdc2, Csde1, Cse1l, Csf1, Csf1r, Csf2ra, Csf2rb, Csf2rb2, Csf3r, Csgalnact1, Csgalnact2, Csk, Csmd1, Csmd2, Csmd3, Csn1s1, Csnk1a1, Csnk1d, Csnk1e, Csnk1g1, Csnk1g2,
Csnk1g3, Csnk2a1, Csnk2a2, Csnk2b, Cspg5, Cspp1, Csrnp1, Csrnp2, Csrnp3, Csrp1, Csrp2, Csrp3, Cst3, Cstad, Cstb, Cstdc2, Cstf1, Cstf2, Cstf2t, Cstf3, Ctbp1, Ctbp2, Ctbs, Ctc1, Ctcf,
Ctcfl, Ctdnep1, Ctdp1, Ctdsp1, Ctdsp2, Ctdspl, Ctdspl2, Ctf1, Cth, Ctif, Ctla2b, Ctnna1, Ctnna2, Ctnna3, Ctnnal1, Ctnnb1, Ctnnbip1, Ctnnbl1, Ctnnd1, Ctnnd2, Ctns, Ctps1, Ctps2, Ctr9, Ctrc,
Ctsa, Ctsb, Ctsc, Ctsd, Ctsf, Ctsg, Ctsh, Ctsl, Ctso, Ctss, Ctsz, Cttn, Cttnbp2, Cttnbp2nl, Ctu1, Ctu2, Ctxn1, Ctxn2, Ctxnd1, Cuedc1, Cuedc2, Cul1, Cul2, Cul3, Cul4a,
Cul4b, Cul5, Cul7, Cul9, Cuta, Cutc, Cux1, Cux2, Cwc15, Cwc22, Cwc25, Cwc27, Cwf19l1, Cwf19l2, Cx3cl1, Cx3cr1, Cxadr, Cxcl1, Cxcl10, Cxcl11, Cxcl12, Cxcl2, Cxcl5, Cxcr4, Cxcr6,
Cxxc1, Cxxc4, Cxxc5, Cyb561, Cyb561a3, Cyb561d1, Cyb561d2, Cyb5a, Cyb5b, Cyb5d1, Cyb5d2, Cyb5r1, Cyb5r3, Cyb5r4, Cyb5rl, Cyba, Cybc1, Cyc1, Cycs, Cyfip1, Cyfip2, Cygb, Cyhr1, Cyld, Cyp11a1,
Cyp17a1, Cyp1a1, Cyp1a2, Cyp1b1, Cyp20a1, Cyp24a1, Cyp26a1, Cyp27a1, Cyp2a12, Cyp2a22, Cyp2b10, Cyp2c23, Cyp2c29, Cyp2c37, Cyp2c38, Cyp2c39, Cyp2c50, Cyp2c54, Cyp2c55, Cyp2c67, Cyp2c68, Cyp2c70, Cyp2d10, Cyp2d22, Cyp2d26,
Cyp2d40, Cyp2d9, Cyp2f2, Cyp2j13, Cyp2j5, Cyp2j6, Cyp2j9, Cyp2r1, Cyp2s1, Cyp2t4, Cyp2u1, Cyp39a1, Cyp3a13, Cyp3a25, Cyp3a57, Cyp3a59, Cyp46a1, Cyp4a32, Cyp4b1, Cyp4f13, Cyp4f14, Cyp4f15, Cyp4f16, Cyp4f17, Cyp4v3,
Cyp4x1, Cyp51, Cyp7a1, Cyp7b1, Cyp8b1, Cyren, Cyria, Cyrib, Cys1, Cysltr1, Cysrt1, Cystm1, Cyth1, Cyth2, Cyth3, Cyth4, Cytip, Czib, D130043K22Rik, D16Ertd472e, D17H6S53E, D2hgdh, D330020A13Rik, D3Ertd751e, D430019H16Rik,
D430041D05Rik, D5Ertd579e, D630036H23Rik, D630039A03Rik, D630045J12Rik, D6Ertd527e, D7Ertd443e, D8Ertd738e, D930020B18Rik, D930048N14Rik, Daam1, Daam2, Dab1, Dab2, Dab2ip, Dach1, Dach2, Dact1, Dact2, Dact3, Dad1, Dag1, Dagla, Daglb, Dalrd3,
Dap, Dap3, Dapk1, Dapk2, Dapk3, Dapp1, Dars1, Dars2, Daw1, Daxx, Dazap1, Dazap2, Dbf4, Dbh, Dbi, Dbil5, Dbn1, Dbndd1, Dbndd2, Dbnl, Dbp, Dbpht2, Dbr1, Dbt, Dbx1,
Dcaf1, Dcaf10, Dcaf11, Dcaf12, Dcaf12l1, Dcaf13, Dcaf15, Dcaf17, Dcaf4, Dcaf5, Dcaf6, Dcaf7, Dcaf8, Dcakd, Dcbld1, Dcbld2, Dcc, Dcdc2a, Dcdc2b, Dchs1, Dchs2, Dck, Dclk1, Dclk2, Dclre1a,
Dclre1b, Dclre1c, Dcn, Dcp1a, Dcp1b, Dcp2, Dcph1, Dcps, Dcst1, Dctd, Dctn1, Dctn2, Dctn3, Dctn4, Dctn5, Dctn6, Dctpp1, Dcun1d1, Dcun1d2, Dcun1d3, Dcun1d4, Dcun1d5, Dcx, Dcxr, Dda1,
Ddah1, Ddah2, Ddb1, Ddb2, Ddc, Ddhd1, Ddhd2, Ddi2, Ddias, Ddit3, Ddit4, Ddit4l, Ddn, Ddo, Ddost, Ddr1, Ddrgk1, Ddt, Ddx1, Ddx10, Ddx11, Ddx17, Ddx18, Ddx19a, Ddx19b,
Ddx20, Ddx21, Ddx23, Ddx24, Ddx25, Ddx27, Ddx31, Ddx39a, Ddx39b, Ddx3x, Ddx3y, Ddx41, Ddx42, Ddx43, Ddx46, Ddx47, Ddx49, Ddx50, Ddx51, Ddx52, Ddx54, Ddx55, Ddx56, Ddx59, Ddx6,
Ddx60, Deaf1, Decr1, Decr2, Dedd, Dedd2, Def8, Defb26, Degs1, Dek, Dele1, Dennd10, Dennd11, Dennd1a, Dennd1b, Dennd1c, Dennd2a, Dennd2b, Dennd2c, Dennd2d, Dennd3, Dennd4a, Dennd4b, Dennd4c, Dennd5a,
Dennd5b, Dennd6a, Dennd6b, Denr, Depdc1a, Depdc1b, Depdc5, Depdc7, Depp1, Deptor, Dera, Derl1, Derl2, Derl3, Derpc, Des, Desi1, Desi2, Det1, Dexi, Dffa, Dffb, Dgat1, Dgat2, Dgcr2,
Dgcr6, Dgcr8, Dgkb, Dgkd, Dgke, Dgkg, Dgkh, Dgki, Dgkq, Dgkz, Dglucy, Dguok, Dhcr24, Dhcr7, Dhdds, Dhdh, Dhfr, Dhodh, Dhps, Dhrs1, Dhrs11, Dhrs13, Dhrs2, Dhrs3, Dhrs4,
Dhrs7, Dhrs7b, Dhrs7c, Dhrs9, Dhtkd1, Dhx15, Dhx16, Dhx29, Dhx30, Dhx32, Dhx33, Dhx34, Dhx35, Dhx36, Dhx37, Dhx38, Dhx40, Dhx57, Dhx58, Dhx8, Dhx9, Diablo, Diaph1, Diaph2, Diaph3,
Dicer1, Dido1, Dimt1, Dio1, Dio3, Dip2a, Dip2b, Dip2c, Dipk1a, Dipk1b, Dipk1c, Dipk2a, Diras1, Diras2, Dis3, Dis3l, Dis3l2, Disc1, Disp1, Disp2, Disp3, Dixdc1, Dkc1, Dkk2, Dkk4,
Dkkl1, Dlat, Dlc1, Dld, Dlec1, Dleu7, Dlg1, Dlg2, Dlg3, Dlg4, Dlg5, Dlgap1, Dlgap2, Dlgap3, Dlgap4, Dlgap5, Dlk1, Dlk2, Dll1, Dll3, Dll4, Dlst, Dlx1, Dlx2, Dlx4,
Dlx5, Dlx6, Dmac1, Dmac2, Dmac2l, Dmap1, Dmd, Dmgdh, Dmkn, Dmp1, Dmpk, Dmrt2, Dmrt3, Dmrta1, Dmrta2, Dmrtb1, Dmtf1, Dmtn, Dmwd, Dmxl1, Dmxl2, Dna2, Dnaaf1, Dnaaf10, Dnaaf11,
Dnaaf19, Dnaaf2, Dnaaf4, Dnaaf5, Dnah1, Dnah11, Dnah14, Dnah17, Dnah5, Dnah6, Dnah7a, Dnah7b, Dnah7c, Dnah9, Dnai1, Dnai2, Dnai3, Dnai4, Dnai7, Dnaja1, Dnaja2, Dnaja3, Dnaja4, Dnajb1, Dnajb11,
Dnajb12, Dnajb14, Dnajb2, Dnajb3, Dnajb4, Dnajb5, Dnajb6, Dnajb9, Dnajc1, Dnajc10, Dnajc11, Dnajc12, Dnajc13, Dnajc14, Dnajc15, Dnajc16, Dnajc17, Dnajc18, Dnajc19, Dnajc2, Dnajc21, Dnajc22, Dnajc24, Dnajc25, Dnajc27,
Dnajc28, Dnajc3, Dnajc30, Dnajc4, Dnajc5, Dnajc5b, Dnajc6, Dnajc7, Dnajc8, Dnajc9, Dnal1, Dnal4, Dnali1, Dnase1l1, Dnase2a, Dnase2b, Dnd1, Dner, Dnhd1, Dnlz, Dnm1, Dnm1l, Dnm2, Dnm3, Dnmt1,
Dnmt3a, Dnmt3b, Dnmt3l, Dnpep, Dnph1, Dnttip1, Dnttip2, Doc2a, Doc2b, Dock1, Dock10, Dock11, Dock2, Dock3, Dock4, Dock5, Dock6, Dock7, Dock8, Dock9, Dohh, Dok2, Dok3, Dok4, Dok5,
Dok6, Dok7, Dolk, Dolpp1, Donson, Dop1a, Dop1b, Dot1l, Dpagt1, Dpcd, Dpep2, Dpf1, Dpf2, Dpf3, Dph1, Dph2, Dph3, Dph5, Dph6, Dph7, Dpm1, Dpm2, Dpm3, Dpp10, Dpp3,
Dpp4, Dpp6, Dpp7, Dpp8, Dpp9, Dpy19l1, Dpy19l2, Dpy19l3, Dpy19l4, Dpy30, Dpyd, Dpys, Dpysl2, Dpysl3, Dpysl4, Dpysl5, Dr1, Dram1, Dram2, Drap1, Draxin, Drc1, Drc10, Drc11, Drc12,
Drc2, Drc3, Drc4, Drc7, Drc8, Drd1, Drd4, Drd5, Drg1, Drg2, Drosha, Drp2, Dsc2, Dscam, Dscaml1, Dscc1, Dse, Dsel, Dsg2, Dsn1, Dsp, Dst, Dstn, Dstyk, Dtd1,
Dtd2, Dthd1, Dtl, Dtna, Dtnb, Dtnbp1, Dtwd1, Dtwd2, Dtx1, Dtx2, Dtx3, Dtx3l, Dtx4, Dtymk, Duox2, Duoxa1, Duoxa2, Dus1l, Dus2, Dus3l, Dus4l, Dusp1, Dusp10, Dusp11, Dusp12,
Dusp13, Dusp14, Dusp15, Dusp16, Dusp18, Dusp19, Dusp2, Dusp22, Dusp23, Dusp26, Dusp28, Dusp3, Dusp4, Dusp5, Dusp6, Dusp7, Dusp8, Dut, Dux, Dvl1, Dvl2, Dvl3, Dxo, Dydc1, Dym,
Dync1h1, Dync1i1, Dync1i2, Dync1li1, Dync1li2, Dync2h1, Dync2i1, Dync2li1, Dynll1, Dynll2, Dynlrb1, Dynlrb2, Dynlt1, Dynlt2b, Dynlt3, Dynlt4, Dyrk1a, Dyrk1b, Dyrk2, Dyrk3, Dyrk4, Dysf, Dzank1, Dzip1, Dzip1l,
Dzip3, E030018B13Rik, E030030I06Rik, E130114P18Rik, E130116L18Rik, E130208F15Rik, E2f1, E2f2, E2f3, E2f4, E2f5, E2f6, E2f7, E2f8, E4f1, Eaf1, Eaf2, Eapp, Ear14, Ears2, Ebag9, Ebf1, Ebf2, Ebf3, Ebf4,
Ebi3, Ebna1bp2, Ebp, Ebpl, Ecd, Ece1, Ece2, Ecel1, Ech1, Echdc1, Echdc3, Echs1, Eci1, Eci2, Ecpas, Ecrg4, Ecsit, Ect2, Ect2l, Eda, Edar, Edaradd, Edc3, Edc4, Edem1,
Edem2, Edem3, Edf1, Edil3, Ednrb, Edrf1, Eea1, Eed, Eef1a1, Eef1a2, Eef1akmt1, Eef1akmt2, Eef1akmt3, Eef1akmt4, Eef1b2, Eef1d, Eef1e1, Eef1g, Eef2, Eef2k, Eef2kmt, Eefsec, Eeig1, Eeig2, Eepd1,
Efcab11, Efcab12, Efcab14, Efcab3, Efcab6, Efcab7, Efcab9, Efcc1, Efemp2, Efhc1, Efhd1, Efhd2, Efl1, Efna1, Efna2, Efna3, Efna4, Efna5, Efnb1, Efnb2, Efnb3, Efr3a, Efr3b, Efs, Eftud2,
Egf, Egfem1, Egfl7, Egflam, Egfr, Egln1, Egln2, Egln3, Egr1, Egr2, Egr3, Egr4, Ehbp1, Ehd1, Ehd2, Ehd3, Ehd4, Ehf, Ehhadh, Ehmt1, Ehmt2, Ei24, Eid1, Eid2, Eid2b,
Eif1, Eif1a, Eif1ad, Eif1ax, Eif1b, Eif2a, Eif2ak1, Eif2ak2, Eif2ak3, Eif2ak4, Eif2b1, Eif2b2, Eif2b3, Eif2b4, Eif2b5, Eif2d, Eif2s1, Eif2s2, Eif2s3x, Eif2s3y, Eif3a, Eif3b, Eif3c, Eif3d, Eif3e,
Eif3f, Eif3g, Eif3h, Eif3i, Eif3j1, Eif3j2, Eif3k, Eif3l, Eif3m, Eif4a1, Eif4a2, Eif4a3, Eif4b, Eif4e, Eif4e2, Eif4e3, Eif4ebp1, Eif4ebp2, Eif4ebp3, Eif4enif1, Eif4g1, Eif4g2, Eif4g3, Eif4h, Eif5,
Eif5a, Eif5a2, Eif5b, Eif6, Eipr1, Elac1, Elac2, Elane, Elapor1, Elapor2, Elavl1, Elavl2, Elavl3, Elavl4, Elf1, Elf2, Elf3, Elf5, Elfn1, Elfn2, Elk1, Elk3, Elk4, Ell, Ell2,
Ell3, Elmo1, Elmo2, Elmo3, Elmod1, Elmod2, Elmod3, Eln, Eloa, Elob, Eloc, Elof1, Elovl1, Elovl2, Elovl3, Elovl4, Elovl5, Elovl6, Elovl7, Elp1, Elp2, Elp3, Elp4, Elp5, Elp6,
Emb, Emc1, Emc10, Emc2, Emc3, Emc4, Emc6, Emc7, Emc8, Emc9, Emd, Eme1, Eme2, Emg1, Emilin1, Emilin2, Eml1, Eml2, Eml3, Eml4, Eml5, Eml6, Emp1, Emp3, Emsy,
Emx1, Emx2, En2, Enah, Enc1, Endod1, Endog, Endou, Endov, Eng, Engase, Enkd1, Enkur, Eno1, Eno2, Eno3, Eno4, Enoph1, Enox1, Enox2, Enpep, Enpp1, Enpp2, Enpp3, Enpp4,
Enpp5, Ensa, Enthd1, Entpd1, Entpd2, Entpd5, Entpd6, Entpd7, Entpd8, Entr1, Entrep1, Entrep2, Entrep3, Eny2, Eogt, Eomes, Ep300, Ep400, Epas1, Epb41, Epb41l1, Epb41l2, Epb41l3, Epb41l4a, Epb41l4b,
Epb41l5, Epc1, Epc2, Epdr1, Epg5, Epha1, Epha10, Epha2, Epha3, Epha4, Epha5, Epha6, Epha7, Epha8, Ephb1, Ephb2, Ephb3, Ephb4, Ephb6, Ephx1, Ephx2, Ephx3, Ephx4, Epm2a, Epm2aip1,
Epn1, Epn2, Epn3, Epo, Epop, Epor, Eprs1, Eps15, Eps15l1, Eps8, Eps8l1, Eps8l2, Eral1, Erap1, Erbb2, Erbb3, Erbb4, Erbin, Erc1, Erc2, Ercc1, Ercc2, Ercc3, Ercc4, Ercc5,
Ercc6, Ercc6l, Ercc6l2, Ercc8, Erfe, Erg28, Ergic1, Ergic2, Ergic3, Erh, Eri1, Eri2, Eri3, Erich1, Erich2, Erich6, Erlec1, Erlin1, Erlin2, Erln, Ermn, Ermp1, Ern1, Ero1a, Ero1b,
Erp29, Erp44, Errfi1, Esam, Esco1, Esco2, Esd, Esf1, Espl1, Espn, Esr1, Esr2, Esrp1, Esrp2, Esrra, Esrrb, Esrrg, Ess2, Esyt1, Esyt2, Esyt3, Etaa1, Etf1, Etfa, Etfb,
Etfbkmt, Etfdh, Etfrf1, Ethe1, Etl4, Etnk1, Etnk2, Etnppl, Ets1, Ets2, Etv1, Etv3, Etv4, Etv5, Etv6, Eva1a, Eva1b, Eva1c, Evc, Evc2, Evi2a, Evi2b, Evi5, Evi5l, Evl,
Evpl, Evx1, Ewsr1, Exd1, Exd2, Exo1, Exo5, Exoc1, Exoc2, Exoc3, Exoc3l4, Exoc4, Exoc5, Exoc6, Exoc6b, Exoc7, Exoc8, Exog, Exosc1, Exosc10, Exosc2, Exosc3, Exosc4, Exosc5, Exosc7,
Exosc8, Exosc9, Exph5, Ext1, Ext2, Extl1, Extl2, Extl3, Eya1, Eya2, Eya3, Eya4, Ezh1, Ezh2, Ezr, F10, F11, F11r, F13b, F2, F2r, F2rl1, F2rl2, F3, F5,
F7, F8, F830045P16Rik, F8a, F9, Fa2h, Faah, Faap100, Faap20, Faap24, Fabp1, Fabp12, Fabp2, Fabp3, Fabp5, Fabp7, Fadd, Fads1, Fads2, Fads3, Fads6, Faf1, Faf2, Fah, Fahd1,
Fahd2a, Faim, Fam107a, Fam107b, Fam110a, Fam110b, Fam110c, Fam110d, Fam111a, Fam114a1, Fam114a2, Fam117a, Fam117b, Fam120a, Fam120b, Fam120c, Fam124a, Fam131a, Fam131b, Fam131c, Fam133b, Fam135a, Fam135b, Fam13a, Fam13b,
Fam13c, Fam149a, Fam149b, Fam151b, Fam161a, Fam161b, Fam162a, Fam163b, Fam167a, Fam168a, Fam168b, Fam169a, Fam169b, Fam171a1, Fam171a2, Fam171b, Fam174a, Fam174b, Fam174c, Fam178b, Fam181a, Fam181b, Fam184a, Fam184b, Fam185a,
Fam187b, Fam193a, Fam193b, Fam199x, Fam204a, Fam20a, Fam20b, Fam20c, Fam216a, Fam216b, Fam217b, Fam219a, Fam219b, Fam220a, Fam221a, Fam221b, Fam222a, Fam222b, Fam227a, Fam227b, Fam228b, Fam229b, Fam234a, Fam234b, Fam241a,
Fam241b, Fam32a, Fam3a, Fam3c, Fam43a, Fam43b, Fam47e, Fam50a, Fam50b, Fam53a, Fam53b, Fam53c, Fam72a, Fam76a, Fam76b, Fam78a, Fam78b, Fam81a, Fam89a, Fam89b, Fam8a1, Fam90a1b, Fam91a1, Fam98a, Fam98b,
Fam98c, Fan1, Fanca, Fancb, Fancc, Fancd2, Fancd2os, Fance, Fancf, Fancg, Fanci, Fancl, Fancm, Fank1, Fap, Far1, Farp1, Farp2, Fars2, Farsa, Farsb, Fas, Fasn, Fastk, Fastkd1,
Fastkd2, Fastkd3, Fastkd5, Fat1, Fat4, Fau, Faxc, Fbf1, Fbh1, Fbl, Fblim1, Fbll1, Fbln1, Fbln5, Fbln7, Fbn1, Fbn2, Fbp1, Fbp2, Fbrsl1, Fbxl12, Fbxl13, Fbxl14, Fbxl15, Fbxl16,
Fbxl17, Fbxl18, Fbxl19, Fbxl2, Fbxl20, Fbxl21, Fbxl22, Fbxl3, Fbxl4, Fbxl5, Fbxl6, Fbxl7, Fbxl8, Fbxl9, Fbxo10, Fbxo11, Fbxo16, Fbxo2, Fbxo21, Fbxo22, Fbxo24, Fbxo25, Fbxo27, Fbxo28, Fbxo3,
Fbxo30, Fbxo31, Fbxo32, Fbxo33, Fbxo34, Fbxo36, Fbxo38, Fbxo4, Fbxo41, Fbxo42, Fbxo44, Fbxo45, Fbxo46, Fbxo47, Fbxo48, Fbxo5, Fbxo6, Fbxo7, Fbxo8, Fbxo9, Fbxw10, Fbxw11, Fbxw17, Fbxw2, Fbxw4,
Fbxw5, Fbxw7, Fbxw8, Fbxw9, Fcf1, Fcgbp, Fcgr1, Fcgr2b, Fcgr3, Fcgr4, Fcgrt, Fcho1, Fcho2, Fchsd1, Fchsd2, Fcmr, Fcna, Fcor, Fcrl1, Fcrl5, Fcsk, Fdft1, Fdps, Fdx1, Fdx2,
Fdxacb1, Fdxr, Fech, Fem1a, Fem1b, Fem1c, Fen1, Fer, Fer1l4, Ferd3l, Fermt2, Fermt3, Ferry3, Fes, Fetub, Fez1, Fez2, Fezf1, Fezf2, Ffar2, Ffar4, Fga, Fgb, Fgd1, Fgd3,
Fgd4, Fgd5, Fgd6, Fgf1, Fgf10, Fgf11, Fgf12, Fgf13, Fgf14, Fgf15, Fgf16, Fgf18, Fgf2, Fgf20, Fgf21, Fgf3, Fgf5, Fgf8, Fgf9, Fgfbp3, Fgfr1, Fgfr1op2, Fgfr2, Fgfr3, Fgfr4,
Fgfrl1, Fgg, Fggy, Fgl1, Fgl2, Fgr, Fh1, Fhad1, Fhdc1, Fhip1b, Fhip2a, Fhip2b, Fhit, Fhl1, Fhl2, Fhl3, Fhl4, Fhod1, Fhod3, Fibcd1, Fibin, Fibp, Ficd, Fig4, Fign,
Fignl1, Filip1, Filip1l, Fimp1, Fip1l1, Fis1, Fitm2, Fiz1, Fkbp10, Fkbp11, Fkbp14, Fkbp15, Fkbp1a, Fkbp1b, Fkbp2, Fkbp3, Fkbp4, Fkbp5, Fkbp7, Fkbp8, Fkbp9, Fkbpl, Fkrp, Fktn, Flacc1,
Flad1, Flcn, Flg, Fli1, Flii, Flna, Flnb, Flnc, Flot1, Flot2, Flrt2, Flrt3, Flt3, Flt3l, Flvcr1, Flvcr2, Flywch1, Flywch2, Fmc1, Fmn1, Fmn2, Fmnl1, Fmnl2, Fmnl3, Fmo1,
Fmo2, Fmo4, Fmo5, Fmr1, Fn1, Fn3k, Fn3krp, Fnbp1, Fnbp1l, Fnbp4, Fndc1, Fndc10, Fndc11, Fndc3a, Fndc3b, Fndc3c1, Fndc4, Fndc5, Fndc7, Fndc9, Fnip1, Fnip2, Fnta, Fntb, Focad,
Folr1, Fos, Fosb, Fosl1, Fosl2, Foxa1, Foxa2, Foxa3, Foxc1, Foxc2, Foxd1, Foxd2, Foxe1, Foxf1, Foxf2, Foxg1, Foxi3, Foxj1, Foxj2, Foxj3, Foxk1, Foxk2, Foxl1, Foxl2, Foxm1,
Foxn2, Foxn3, Foxn4, Foxo1, Foxo3, Foxo4, Foxo6, Foxp1, Foxp2, Foxp4, Foxq1, Foxred1, Foxred2, Foxs1, Fpgs, Fpgt, Fra10ac1, Fras1, Frat1, Frat2, Frem1, Frem2, Frg1, Frg2f1, Frmd3,
Frmd4a, Frmd4b, Frmd5, Frmd6, Frmd7, Frmd8, Frmpd1, Frmpd4, Frrs1, Frrs1l, Frs2, Frs3, Fry, Fryl, Frzb, Fsbp, Fscn1, Fscn2, Fscn3, Fsd1, Fsd1l, Fsip1, Fsip2, Fst, Fstl1,
Fstl3, Fstl4, Fstl5, Ftcd, Fth1, Ftl1, Fto, Ftsj1, Ftsj3, Fubp1, Fubp3, Fuca1, Fuca2, Fundc1, Fundc2, Fuom, Furin, Fus, Fut1, Fut10, Fut7, Fut8, Fut9, Fuz, Fv1,
Fxn, Fxr1, Fxr2, Fxyd1, Fxyd6, Fyb1, Fyco1, Fyn, Fyttd1, Fzd1, Fzd10, Fzd2, Fzd3, Fzd4, Fzd5, Fzd7, Fzd8, Fzd9, Fzr1, G0s2, G2e3, G3bp1, G3bp2, G430095P16Rik, G6pc1,
G6pc3, G6pdx, Gaa, Gab1, Gab2, Gab3, Gabarap, Gabarapl1, Gabarapl2, Gabbr1, Gabbr2, Gabpa, Gabpb1, Gabpb2, Gabra1, Gabra2, Gabra4, Gabra5, Gabrb1, Gabrb2, Gabrb3, Gabrd, Gabrg1, Gabrg2, Gabrg3,
Gabrr2, Gad1, Gad2, Gadd45a, Gadd45b, Gadd45g, Gadd45gip1, Gak, Gal3st3, Gal3st4, Gale, Galk1, Galk2, Galm, Galns, Galnt1, Galnt10, Galnt11, Galnt13, Galnt14, Galnt15, Galnt16, Galnt17, Galnt18, Galnt2,
Galnt3, Galnt4, Galnt5, Galnt6, Galnt7, Galnt9, Galntl5, Galntl6, Galp, Galr1, Galr2, Galr3, Galt, Gamt, Gan, Ganab, Ganc, Gap43, Gapdh, Gapt, Gapvd1, Gar1, Garem1, Garem2, Garin1a,
Garin1b, Garin4, Garin5a, Garnl3, Garre1, Gars1, Gart, Gas1, Gas2, Gas2l1, Gas2l3, Gas6, Gas7, Gask1a, Gask1b, Gata2, Gata3, Gata3os, Gata3un, Gata4, Gata6, Gatad1, Gatad2a, Gatad2b, Gatb,
Gatc, Gatd1, Gatd3a, Gatm, Gba1, Gba2, Gbe1, Gbf1, Gbp10, Gbp11, Gbp2, Gbp4, Gbp5, Gbp6, Gbp7, Gbp8, Gbp9, Gc, Gca, Gcat, Gcc1, Gcc2, Gcdh, Gcfc2, Gcg,
Gcgr, Gch1, Gchfr, Gck, Gckr, Gclc, Gclm, Gcn1, Gcnt1, Gcnt2, Gcnt4, Gcsam, Gcsh, Gda, Gdap1, Gdap1l1, Gdap2, Gde1, Gdf1, Gdf10, Gdf11, Gdf5, Gdf6, Gdf7, Gdf9,
Gdi1, Gdi2, Gdnf, Gdpd1, Gdpd2, Gdpd4, Gdpd5, Gdpgp1, Gem, Gemin2, Gemin4, Gemin5, Gemin6, Gemin7, Gemin8, Gen1, Get1, Get3, Get4, Gfap, Gfer, Gfi1b, Gfm1, Gfm2, Gfod1,
Gfod2, Gfpt1, Gfpt2, Gfra1, Gfra2, Gfra4, Gfral, Gfus, Gga1, Gga2, Gga3, Ggact, Ggct, Ggcx, Ggh, Ggn, Ggnbp1, Ggnbp2, Ggps1, Ggt6, Ggt7, Ggta1, Gh, Ghdc, Ghitm,
Ghr, Ghrh, Ghsr, Gid4, Gid8, Gigyf2, Gimap4, Gimap8, Gimap9, Gin1, Ginm1, Gins1, Gins2, Gins3, Gins4, Gipc1, Gipc2, Gipc3, Gipr, Git1, Git2, Gja1, Gja3, Gja4, Gja5,
Gjb1, Gjb2, Gjb3, Gjb4, Gjc1, Gjc2, Gjd2, Gk, Gk5, Gkap1, Gkn3, Gla, Glb1, Glb1l, Glb1l2, Glcci1, Glce, Gldc, Gle1, Glg1, Gli1, Gli2, Gli3, Glipr1, Glipr1l1,
Glipr2, Glis1, Glis2, Glis3, Glmn, Glmp, Glo1, Glod4, Glra1, Glra2, Glra3, Glrb, Glrx, Glrx2, Glrx3, Glrx5, Gls, Gls2, Glt28d2, Glt6d2, Glt8d1, Glt8d2, Gltp, Glud1, Glul,
Glyat, Glyctk, Glyr1, Gm10032, Gm10160, Gm10190, Gm10277, Gm10306, Gm10308, Gm10309, Gm10337, Gm10382, Gm10384, Gm10392, Gm10406, Gm1043, Gm10447, Gm10549, Gm10563, Gm10642, Gm10643, Gm10644, Gm10645, Gm10654, Gm10699,
Gm10715, Gm10717, Gm10718, Gm10719, Gm10720, Gm10722, Gm10762, Gm10778, Gm10800, Gm10801, Gm10837, Gm10840, Gm10941, Gm10961, Gm10964, Gm10985, Gm11042, Gm11146, Gm11168, Gm11175, Gm11541, Gm11627, Gm11733, Gm11992, Gm12258,
Gm12353, Gm13090, Gm13271, Gm13278, Gm136, Gm13889, Gm14325, Gm14403, Gm14548, Gm15217, Gm15446, Gm16223, Gm16253, Gm17268, Gm17324, Gm17349, Gm17402, Gm17535, Gm17651, Gm19426, Gm20379, Gm20390, Gm20403, Gm20422, Gm20431,
Gm20441, Gm20449, Gm20458, Gm20479, Gm20503, Gm20517, Gm20518, Gm20521, Gm20532, Gm20537, Gm20604, Gm20661, Gm20695, Gm20696, Gm20708, Gm20715, Gm21738, Gm21954, Gm21969, Gm21974, Gm21981, Gm21985, Gm21992, Gm2237, Gm26566,
Gm26596, Gm26620, Gm26897, Gm26920, Gm26938, Gm26965, Gm27021, Gm27029, Gm28036, Gm28041, Gm28042, Gm28043, Gm28044, Gm28047, Gm28051, Gm28230, Gm28308, Gm28434, Gm28539, Gm28557, Gm28778, Gm2897, Gm29394, Gm29427, Gm29609,
Gm2974, Gm2a, Gm3086, Gm3248, Gm3336, Gm3411, Gm3468, Gm3625, Gm3646, Gm3667, Gm37240, Gm3739, Gm37988, Gm38303, Gm4131, Gm42669, Gm42688, Gm42791, Gm42878, Gm42957, Gm43302, Gm43517, Gm43552, Gm43720, Gm43738,
Gm44503, Gm4491, Gm49342, Gm49486, Gm49948, Gm5089, Gm5113, Gm5148, Gm5150, Gm527, Gm5414, Gm5444, Gm5447, Gm5464, Gm5468, Gm5475, Gm5617, Gm5627, Gm6034, Gm6133, Gm6525, Gm6569, Gm6658, Gm6899, Gm7008,
Gm7489, Gm8113, Gm8206, Gm826, Gm8281, Gm8369, Gm973, Gm9776, Gm9817, Gm9837, Gm9903, Gm9922, Gm9925, Gm9936, Gm9944, Gm9945, Gm9949, Gm9955, Gm9958, Gm9961, Gm9978, Gm9996, Gmcl1, Gmds, Gmeb1,
Gmeb2, Gmfb, Gmfg, Gmip, Gmnc, Gmnn, Gmppa, Gmppb, Gmpr, Gmpr2, Gmps, Gna11, Gna12, Gna13, Gna14, Gna15, Gnai1, Gnai2, Gnai3, Gnal, Gnao1, Gnaq, Gnas, Gnat1, Gnat2,
Gnaz, Gnb1, Gnb1l, Gnb2, Gnb4, Gne, Gng10, Gng12, Gng13, Gng14, Gng2, Gng3, Gng4, Gng5, Gng7, Gng8, Gngt2, Gnl1, Gnl2, Gnl3, Gnl3l, Gnmt, Gnpat, Gnpda1, Gnpda2,
Gnpnat1, Gnptab, Gnptg, Gns, Golga1, Golga2, Golga3, Golga4, Golga5, Golga7, Golga7b, Golgb1, Golim4, Golm1, Golm2, Golph3, Golph3l, Golt1a, Golt1b, Gon4l, Gon7, Gopc, Gorab, Gorasp1, Gorasp2,
Gosr1, Gosr2, Got1, Got2, Gp1bb, Gp5, Gp9, Gpaa1, Gpalpp1, Gpam, Gpank1, Gpat3, Gpat4, Gpatch1, Gpatch11, Gpatch2, Gpatch2l, Gpatch3, Gpatch4, Gpatch8, Gpbp1, Gpbp1l1, Gpc1, Gpc2, Gpc3,
Gpc4, Gpc5, Gpc6, Gpcpd1, Gpd1, Gpd1l, Gpd2, Gper1, Gphn, Gphr, Gpi1, Gpkow, Gpld1, Gpm6a, Gpm6b, Gpn1, Gpn2, Gpn3, Gpr101, Gpr107, Gpr108, Gpr12, Gpr135, Gpr137, Gpr137b,
Gpr137c, Gpr139, Gpr141b, Gpr142, Gpr146, Gpr149, Gpr150, Gpr151, Gpr153, Gpr155, Gpr156, Gpr157, Gpr158, Gpr160, Gpr161, Gpr162, Gpr173, Gpr176, Gpr18, Gpr180, Gpr19, Gpr21, Gpr22, Gpr25, Gpr26,
Gpr27, Gpr3, Gpr34, Gpr35, Gpr37, Gpr37l1, Gpr39, Gpr4, Gpr45, Gpr55, Gpr6, Gpr61, Gpr63, Gpr65, Gpr68, Gpr75, Gpr82, Gpr83, Gpr84, Gpr85, Gpr88, Gprasp1, Gprasp2, Gprasp3, Gprc5a,
Gprc5b, Gprc5c, Gprc6a, Gprin1, Gprin2, Gprin3, Gps1, Gps2, Gpsm1, Gpsm2, Gpsm3, Gpt, Gpt2, Gpx1, Gpx4, Gpx8, Gramd1a, Gramd1b, Gramd1c, Gramd2a, Gramd2b, Gramd4, Grap2, Grb10, Grb14,
Grb2, Grb7, Grcc10, Greb1, Greb1l, Grem1, Grem2, Grep1, Grhl1, Grhl2, Grhl3, Grhpr, Gria1, Gria2, Gria3, Gria4, Grid1, Grid2, Grid2ip, Grifin, Grik2, Grik3, Grik4, Grik5, Grin1,
Grin2a, Grin2b, Grin3a, Grin3b, Grip1, Grip2, Gripap1, Grk2, Grk3, Grk4, Grk5, Grk6, Grm1, Grm2, Grm3, Grm4, Grm7, Grm8, Grn, Grp, Grpel1, Grpel2, Grsf1, Grtp1, Grwd1,
Gsap, Gscdt, Gsdmd, Gsdme, Gse1, Gsg1l, Gsk3a, Gsk3b, Gskip, Gsn, Gspt1, Gspt2, Gsr, Gss, Gsta1, Gsta2, Gsta3, Gsta4, Gsta5, Gstcd, Gstk1, Gstm1, Gstm3, Gstm4, Gstm5,
Gstm6, Gstm7, Gsto1, Gsto2, Gstp1, Gstt1, Gstt3, Gstz1, Gsx1, Gtf2a1, Gtf2a2, Gtf2b, Gtf2e1, Gtf2e2, Gtf2f1, Gtf2f2, Gtf2h1, Gtf2h2, Gtf2h3, Gtf2h4, Gtf2h5, Gtf2i, Gtf2ird1, Gtf2ird2, Gtf3a,
Gtf3c1, Gtf3c2, Gtf3c3, Gtf3c4, Gtf3c5, Gtf3c6, Gtpbp1, Gtpbp10, Gtpbp2, Gtpbp3, Gtpbp4, Gtpbp6, Gtpbp8, Gtse1, Gtsf1, Gucd1, Gucy1a1, Gucy1a2, Gucy1b1, Gucy1b2, Guf1, Guk1, Gulo, Gulp1, Gusb,
Gxylt1, Gxylt2, Gyg1, Gypa, Gypc, Gys1, Gys2, Gzf1, Gzmk, H13, H1f0, H1f1, H1f10, H1f2, H1f3, H1f4, H1f5, H1f6, H1f8, H2-D1, H2-K1, H2-T13, H2-T22, H2-T23, H2-T24,
H2-T5, H2ac10, H2ac11, H2ac12, H2ac13, H2ac15, H2ac18, H2ac20, H2ac21, H2ac22, H2ac23, H2ac25, H2ac4, H2ac6, H2ac7, H2ac8, H2aj, H2ax, H2az1, H2az2, H2bc12, H2bc14, H2bc18, H2bc21, H2bc22,
H2bc27, H2bc3, H2bc4, H2bc7, H2bc9, H3-3a, H3c1, H3c2, H4c1, H60b, H6pd, Haao, Habp2, Habp4, Hacd1, Hacd2, Hacd3, Hacd4, Hace1, Hacl1, Hacl2, Hadh, Hadha, Hadhb, Hagh,
Haghl, Hal, Hamp, Hamp2, Hand2, Hao1, Hap1, Hapln4, Harbi1, Hars1, Hars2, Has2, Has3, Haspin, Hat1, Haus1, Haus2, Haus3, Haus4, Haus5, Haus6, Haus7, Haus8, Havcr2, Hax1,
Hbegf, Hbp1, Hbq1a, Hbq1b, Hbs1l, Hc, Hcar2, Hccs, Hcfc1, Hcfc1r1, Hcfc2, Hcls1, Hcn1, Hcn2, Hcn3, Hcn4, Hcrtr1, Hcrtr2, Hcst, Hdac1, Hdac10, Hdac11, Hdac4, Hdac5, Hdac6,
Hdac7, Hdac8, Hdac9, Hdc, Hddc3, Hdgf, Hdgfl2, Hdgfl3, Hdhd2, Hdhd3, Hdhd5, Hdlbp, Hdx, Heatr1, Heatr3, Heatr4, Heatr5a, Heatr5b, Heatr6, Hebp1, Hebp2, Heca, Hectd1, Hectd2, Hectd3,
Hectd4, Hecw1, Hecw2, Heg1, Helb, Hells, Helq, Helz, Helz2, Hemgn, Hemk1, Hemk2, Henmt1, Hepacam2, Herc1, Herc2, Herc3, Herc4, Herc6, Herpud1, Herpud2, Hes1, Hes3, Hes5, Hes6,
Hexa, Hexb, Hexd, Hexim1, Hexim2, Hey2, Hfe, Hfm1, Hgd, Hgf, Hgfac, Hgh1, Hgs, Hgsnat, Hhat, Hhatl, Hhex, Hhip, Hibadh, Hibch, Hic1, Hic2, Hid1, Hif1a, Hif1an,
Hif3a, Higd1a, Higd2a, Hikeshi, Hilpda, Hinfp, Hint1, Hint2, Hint3, Hip1, Hip1r, Hipk1, Hipk2, Hipk3, Hipk4, Hira, Hirip3, Hist1h2ap, Hivep1, Hivep2, Hivep3, Hjurp, Hjv, Hk1, Hk2,
Hk3, Hkdc1, Hlcs, Hlf, Hltf, Hlx, Hmbox1, Hmbs, Hmces, Hmcn1, Hmcn2, Hmg20a, Hmg20b, Hmga1, Hmga2, Hmgb1, Hmgb2, Hmgb3, Hmgb4, Hmgcl, Hmgcll1, Hmgcr, Hmgcs1, Hmgcs2, Hmgn1,
Hmgn2, Hmgn3, Hmgn5, Hmgxb3, Hmgxb4, Hmmr, Hmox1, Hmox2, Hmx1, Hmx2, Hmx3, Hnf1a, Hnf1b, Hnf4a, Hnrnpa0, Hnrnpa1, Hnrnpa2b1, Hnrnpa3, Hnrnpab, Hnrnpc, Hnrnpd, Hnrnpdl, Hnrnpf, Hnrnph1, Hnrnph2,
Hnrnph3, Hnrnpk, Hnrnpl, Hnrnpll, Hnrnpm, Hnrnpr, Hnrnpu, Hnrnpul1, Hnrnpul2, Hoga1, Homer1, Homer2, Homer3, Homez, Hook1, Hook2, Hook3, Hopx, Hoxa1, Hoxa3, Hoxa4, Hoxa5, Hoxa7, Hoxa9, Hoxb13,
Hoxb3, Hoxb4, Hoxb5, Hoxb6, Hoxc5, Hoxd1, Hoxd13, Hoxd4, Hp, Hp1bp3, Hpca, Hpcal1, Hpcal4, Hpd, Hpdl, Hpf1, Hpgd, Hpgds, Hpn, Hprt1, Hps1, Hps3, Hps4, Hps5, Hps6,
Hpx, Hr, Hras, Hrg, Hrh1, Hrh3, Hrk, Hrob, Hs1bp3, Hs2st1, Hs3st1, Hs3st2, Hs3st3b1, Hs3st4, Hs3st5, Hs6st1, Hs6st2, Hs6st3, Hsbp1, Hscb, Hsd11b1, Hsd11b2, Hsd17b10, Hsd17b11, Hsd17b12,
Hsd17b13, Hsd17b14, Hsd17b2, Hsd17b4, Hsd17b7, Hsd17b8, Hsd3b2, Hsd3b3, Hsd3b7, Hsdl1, Hsdl2, Hsf1, Hsf2, Hsf2bp, Hsf4, Hsp90aa1, Hsp90ab1, Hsp90b1, Hspa12a, Hspa13, Hspa14, Hspa1a, Hspa1b, Hspa1l, Hspa2,
Hspa4, Hspa4l, Hspa5, Hspa8, Hspa9, Hspb1, Hspb2, Hspb3, Hspb6, Hspb7, Hspb8, Hspb9, Hspbap1, Hspbp1, Hspd1, Hspe1, Hspg2, Hsph1, Htatsf1, Htr1a, Htr1b, Htr1d, Htr1f, Htr2b, Htr3a
